Organism: Mus musculus
Source: Gene Ontology annotations
Aspect: biological process
Evidence codes: IMP mutant phenotype

Genes annotated directly (2):
- Shh (sonic hedgehog signaling molecule): acts upstream of or within, IMP (part of prostate gland development; occurs in pelvic urethra of male; regulates mesenchymal cell proliferation) PMID:12221011
- Zeb1 (zinc finger E-box binding homeobox 1): acts upstream of or within, IMP PMID:18192284

Further genes annotated to more specific terms (44):
Mycn Ctnnbip1 Foxp2 Phf14 Prrx2 Smo Fbxw4 Myc Fgfr1 Fgf9 Isl1 Irs1 Ctnnb1 Stat1 Gas1 Pdgfa Foxp1 Arhgap5 Sox9 Wnt5a Irs2 Hmgb1 Syne1 Bmp4 Nfib
Chrd Tbx1 Lmna Wnt11 Ihh Kdr Lrp6 Vegfa Shox2 Foxf1 Prrx1 Wnt2 Tgfbr2 Ptn Tbx18 Bmpr1a Six1 Lrp5 Fgfr2

GO term: regulation of mesenchymal cell proliferation
Any process that modulates the frequency, rate or extent of mesenchymal cell proliferation. A mesenchymal cell is a cell that normally gives rise to other cells that are organized as three-dimensional masses, rather than sheets.
Identifier: GO:0010464
Parent terms: is a regulation of cell population proliferation
Regulates: regulates mesenchymal cell proliferation
Child terms with annotated genes: positive regulation of mesenchymal cell proliferation (37); negative regulation of mesenchymal cell proliferation (9); regulation of metanephric cap mesenchymal cell proliferation (1)
